GOBP_PYRIMIDINE_NUCLEOBASE_BIOSYNTHETIC_PROCESS
Homo sapiens, MSigDB 2026.2.Hs, GO biological process

pyrimidine nucleobase biosynthetic process

Exact source: GO:0019856

Members (12):
UMPS SHMT1 MTOR DHODH TYMS CPS1 CMPK1 DHFRP1 CTPS1 CTPS2 DHFR CAD
